# DMXL2

Organism: Homo sapiens
Source: miEAA, miRTarBase mature

microRNAs (4):
hsa-miR-26b-5p hsa-miR-19a-3p hsa-miR-19b-3p hsa-miR-205-5p
